GO term: cell outer membrane
Species: Pseudomonas aeruginosa PAO1
Database: Gene Ontology annotations
Description: A lipid bilayer that forms the outermost membrane of the cell envelope; enriched in polysaccharide and protein; the outer leaflet of the membrane contains specific lipopolysaccharide structures.
Identifier: GO:0009279
Synonyms: outer membrane of cell
Parent terms: is a outer membrane; is a external encapsulating structure; part of cell envelope
Child terms with annotated genes: periplasmic side of cell outer membrane (4)
Aspect: cellular component
Evidence codes: EXP inferred from experiment; IBA biological aspect of ancestor; IDA direct assay; IEA electronic annotation; ISA sequence alignment; ISS sequence or structural similarity

Genes annotated directly (16):
- estA (esterase): located in, IDA PMID:17631636; IEA
- exsB (exoenzyme S synthesis protein ExsB): located in, EXP PMID:21839744; IEA
- fptA (Fe(III)-pyochelin outer membrane receptor): is active in, IBA | located in, IDA PMID:16139844; IEA
- fpvA (ferripyoverdine receptor): is active in, IBA | located in, IDA PMID:15733922; IEA
- mliC (lysozyme inhibitor): located in, ISS; IEA
- opr86 (outer membrane protein Opr86): located in, IEA; ISA PMID:12522254
- oprD (porin D): located in, EXP PMID:2109575; EXP PMID:2118530; IDA PMID:8012497; IEA
- oprF (outer membrane porin F): located in, EXP PMID:2447060; IEA
- oprH (PhoP/Q and low Mg2+ inducible outer membrane protein H1): located in, IDA PMID:2498288
- oprM (outer membrane protein OprM): located in, EXP PMID:10889211; IEA
- PA2543 (hypothetical protein): is active in, IBA | located in, IDA PMID:38959031; IEA
- PA2783 (hypothetical protein): located in, IDA PMID:24279383
- pagL (lipid A 3-O-deacylase): located in, IDA PMID:15611102; IDA PMID:16352835; IDA PMID:16632613; IEA
- pilF (type 4 fimbrial biogenesis protein PilF): located in, EXP PMID:18776008; IEA
- plpD (patatin-like protein): located in, IDA PMID:20192961
- yfiB (hypothetical protein): located in, EXP PMID:22719254; IEA

Genes annotated directly: is active in, IBA | located in, IEA (36):
- cupA3 (usher CupA3)
- cupB3 (usher CupB3)
- cupC3 (usher CupC3)
- fecA (Fe(III) dicitrate transporter FecA)
- femA (ferric-mycobactin receptor FemA)
- fiuA (ferrichrome receptor FiuA)
- foxA (ferrioxamine receptor FoxA)
- fpvB (second ferric pyoverdine receptor FpvB)
- hasR (heme uptake outer membrane receptor HasR)
- lptF (outer membrane porin F)
- oprC (copper transport outer membrane porin OprC)
- oprL (peptidoglycan associated lipoprotein OprL)
- ostA (organic solvent tolerance protein OstA)
- PA0151 (TonB-dependent receptor)
- PA0434 (hypothetical protein)
- PA0781 (hypothetical protein)
- PA1053 (hypothetical protein)
- PA1271 (tonB-dependent receptor)
- PA1302 (heme utilization protein)
- PA1322 (TonB-dependent receptor)
- PA1365 (siderophore receptor)
- PA1613 (hypothetical protein)
- PA1922 (TonB-dependent receptor)
- PA2289 (hypothetical protein)
- PA2911 (TonB-dependent receptor)
- PA3268 (TonB-dependent receptor)
- PA3764 (membrane-bound lytic murein transglycosylase F)
- PA4156 (TonB-dependent receptor)
- PA4514 (iron transport outer membrane receptor)
- PA4652 (hypothetical protein)
- PA4675 (TonB-dependent receptor)
- PA4837 (hypothetical protein)
- PA4897 (hypothetical protein)
- pfeA (ferric enterobactin receptor)
- phuR (heme/hemoglobin uptake outer membrane receptor PhuR)
- pirA (outer membrane receptor FepA)

Genes annotated directly: located in, IEA (59):
PA1382, PA2525, PA0685, bamD, pilQ, PA3800, PA3521, PA2089, PA4668, PA4144, PA1764, aprF, PA0833, PA3988, PA3404, oprP, pslD, lppL, PA0192, PA4589, oprO, PA2463, flgH, pscJ, opmQ,
PA4624, pcoB, oprN, oprJ, PA0165, PA1238, PA1951, blc, PA3894, xqhA, czcC, PA1288, pscC, PA4592, PA1875, PA4974, oprB, PA2335, PA2070, PA0040, PA2633, PA2590, xcpQ, algK, opmD,
PA2900, PA1041, algE, PA2837, PA2057, omlA, PA5158, oprI, PA0234

Genes annotated directly: is active in, IBA (6):
PA4000 PA3623 PA4460 PA5052 PA2865 PA4924

Further genes annotated to more specific terms (1):
PA4423
